# MEIS2 (Meis homeobox 2)

Organism: Homo sapiens
Source: ChEA3 tissue library, urinary
Content: genes co-expressed with the factor in samples of this tissue

Co-expressed genes (300):
MEIS1, DPP6, NR2F2, GDNF, ZNF423, DNMT3A, IKZF4, NR2F1, NOVA1, HOXC6, HOXC5, BOC, GPR173, HOXD10, NCAM1, TTC28, HOXD4, FOXC2, SMARCD3, ADAMTS10, ZNF362, KAT6B, TRIL, GLI1, RTL5,
PRDM11, EBF1, EYA1, CNTFR, NPAS4, PKDCC, ARGLU1, HOXC10, BMPER, HOXA5, MFAP2, SSBP3, PURG, TNRC6C, DLG4, PIANP, COL9A1, IL11RA, DENND5B, NFATC4, ITGA8, ZNF827, HOXC4, ROR2, C1QTNF4,
FBXL7, PRRT2, CACNA1G, RSPO1, SOBP, HOXA2, FRMD4A, PLEKHG2, MEX3A, PCDH17, HOXC9, RP11-834C11.12, CHRNA7, FBN3, HOXA3, TBX22, AFF3, HOXD9, PHF14, NPR2, SETBP1, EVL, HIF3A, HIC1, PCDHGC3,
SMO, HOXB5, NAB2, PCBP4, EFS, DTX3, AC009336.19, NREP, JUND, PCDH15, SYNGAP1, RTF1, MDK, SBK1, TCF7L2, SYT1, C1QTNF3, B4GALNT4, TMEM100, CROCC, FBLN7, GABBR1, RP11-129O7.2, PLEKHG4B, MVB12B,
CLIP3, RSPO3, DCHS1, AUTS2, ROBO2, SAMD11, RSBN1L, SCX, GTF2IRD2B, ST8SIA2, HOXD11, ZNF821, COL21A1, PCOLCE, WT1, SIX5, LUC7L, SAMD14, RBM25, NOL4L, LRRC4C, ATXN7L2, ARID1A, CYP27C1, NPAS3,
IP6K2, PHF21A, ATAT1, CDH11, CACHD1, UNC5C, EPC1, MAGED4B, CDH20, ZBTB46, MRPS21P7, TENM4, GPX7, ARID4A, TSPOAP1, USP42, ELAVL4, HOXC8, NNAT, ARK2C, BTNL2, TCF7L1, FAM193B, PLPPR3, GPC3,
SLTM, ID3, HOXB6, FLRT2, COL26A1, ST6GAL2, ALDH1A2, ZNF618, C20orf96, ARHGAP33, UNCX, CPAMD8, SLC26A10P, REC8, TEAD2, ZNF516, RNF44, RSF1, PTPRD, DAAM1, HDAC5, RRP7BP, PLEKHO1, AGER, CD248,
MEST, SSBP4, TMEM35A, COL13A1, NAALAD2, PAX2, ZSCAN1, KANK4, NPIPP1, LUC7L3, RARA, ARID4B, EMILIN1, ADGRA2, MESTP3, SEPTIN6, RP11-1212A22.4, PPP1R12A, CUX1, RBP1, MMP23B, ELFN1, NTRK3, PDCD7, LEF1,
DPP10, LYPD1, UNC5B, LRP4, ADGRL1, ADAMTS7, AKAP8L, EDN3, DMPK, CACNB3, UPF2, ZNF135, SMAD7, JUN, GARRE1, CDH7, DCHS2, PABPN1, NKAIN3, LRP6, TRPM5, KLHL14, TGIF2, RP11-631M6.2, LRRC4B,
KDM2B, RPS6KA6, PCDHGA2, EPHB3, BRSK1, KCNH2, RP11-524C21.1, RBBP6, ITGA9, AC004019.10, SIX2, MATCAP1, CPXM1, MEOX1, SHISA3, IER5L, CCDC88C, RNF214, KDM6B, LRRIQ1, MEIS3, BGLAP, PTMS, CDH24, ACIN1,
ST6GALNAC4P1, BCL7A, YTHDC1, SCARF2, PLCG1, CES5AP1, GFRA2, LCMT2, RBM4B, CNTN5, COL9A2, WDR86, FNDC5, TSHZ1, NBPF14, TCEAL5, RNF122, EBF4, PEG3, SRF, OLFML3, RP11-3K24.1, RIC8B, KIF26B, PLEKHA4,
UBALD1, ING4, HLA-V, ECEL1, DDAH2, CCDC9, TRA2A, HEPH, ATRX, ANO8, FAM193A, AHDC1, PLA2G4B, PTK7, INTS6L, CREBBP, CBFA2T3, SLIT1, FGD1, HOXD3, CH17-5A7.1, LRFN5, PTN, LDB2, PLEKHG1
